# NFX1 (nuclear transcription factor, X-box binding 1)

Organism: Homo sapiens
Source: ChEA3 tissue library, retina
Content: genes co-expressed with the factor in samples of this tissue

Co-expressed genes (300):
HELB, CCDC122, SHISA9, CYB5R4, CFAP69, ERVW-1, MYLK3, MTRFR, REL, XAF1, ZC3H11D, ALG11, APOL4, PARP15, HNRNPA1P54, TMEM212, AL023806.1, TOGARAM2, CYSLTR1, ZNF670-ZNF695, DYNAP, ANKRD20A19P, FBXO15, TMC2, MYORG,
ATP5F1AP10, KLRD1, SHC4, ANKRD36BP2, ORC4, L2HGDH, TMEM182, CCDC144A, LINC02898, ASB3, ACSM2B, SLC35E3, ZSCAN30, FAM47E, GSTO2, WDPCP, SCIMP, GRAMD4P3, ZNF519, FSIP2, FCRL5, RP11-153M7.3, C4orf36, WTIP, VNN3P,
CFAP54, PCDHA4, GOLGA2P11, CPN2, ZNF571, PGBD2, GBP4, CCDC125, CMSS1, ACSM2A, CCDC169, CYB5R5, CYP46A1, OLA1P3, WFDC11, TPH2, ANKLE1, MORC4, SULT1B1, RP11-74M13.4, CCDC30, SPTLC3, ZNF383, KCNJ15, NXNL2,
CLEC4E, MX2, POTEC, SIGLEC10, INO80C, REXO1L1P, KYNU, OR7A5, ABCC9, CLLU1, CORIN, FAM228B, GNRHR2, CLN5, FBXO24, HYAL4, SLC9A4, RP11-159F24.2, RP11-307A17.2, LCLAT1, PTPRC, SPATA6L, DNAH3, ALPK1, RP11-504P24.3,
KLHL33, SFT2D2, ADAM32, ACKR2, MYO1F, GALR1, CFAP92, ADH4, SRD5A1, C16orf54, GLIPR1L2, EFHC1, SUCLG2P4, C4BPB, SPINK1, AKR1B15, OPHN1, LIMS3, ZNF675, RP11-536C10.3, CTC-281F24.3, EPB41L4A, TNFRSF9, SLFN12L, ATP9B,
MUC3A, OR11A1, SLC3A1, RP11-551L14.4, FRK, IQCF3, FOXL2NB, ODF2L, HHLA2, NECTIN4-AS1, INTU, ZKSCAN3, HYKK, PPIAL4G, CHST12, RP11-526A4.1, TAC4, HLA-DQA1, IGFL2, AC004980.9, B4GALNT2, RPL3L, SLC19A3, HLA-L, TCAF2,
KCNMB1, GIMAP1, LDHAL6CP, NAALADL2, ASTN2, AC079753.4, C12orf76, POU2AF1, RP11-455G16.1, PPP5D1P, ANKRD20A3P, RGS13, GPR82, MTND5P32, KLF8, MS4A2, FGF13, TMPRSS11B, MAB21L3, HHLA1, SIGLEC8, AP4S1, KPNA5, SCGB3A2, KCNV1,
HTN1, FIRRM, KATNAL2, CYP3A5, AC073065.3, VWA3B, ERICH3, LST1, GSTM2, HERC2P8, TBC1D8B, CD1A, F2RL3, KCNJ6, RP11-402K9.1, AL596220.1, ARHGAP15, CFLAR, DELEC1, HERC2P5, ZNF506, TRPV3, GYG2P1, AL138479.3, WHAMMP2,
TMEM236, STK33, OLR1, MYOM3, PATE4, MTCO3P31, ADAM29, PIK3C2G, MGAT4C, ABO, RP11-10O17.1, EPPIN, NPAP1, C2orf81, MTND2P13, EFCAB5, NBPF9, GYPA, PNLIPRP1, C5AR1, TIGIT, ADGRE2, SPC25, TPTEP1, ATP10B,
RP5-1000K24.2, SHISAL2A, LRRC74B, CDC20B, TMPRSS11BNL, ANKRD20A8P, CFAP251, AC009299.4, TTC34, OR4A14P, PLA2G7, C10orf53, ZNF19, ZNF562, FTO, RP11-1217F2.17, FCAR, BEST3, WHAMMP3, DNAH12, CHMP1B2P, MACC1, FUT2, KIR3DX1, ACSF3,
NEDD4, PMM2, PDE11A, POTEB, MCOLN2, GABRP, CACNB4, CHST6, RP11-574M7.1, CYP2C9, RP11-9J18.1, LILRB4, MTO1, MTCO3P13, GRIN2B, FAM241A, SCIN, ZNF665, UTS2B, SEC14L6, SLC2A5, SPP2, TEX9, ADAMTS4, ZNF471,
RP11-749H20.3, HTR3B, FAM221A, FAR2P1, RPS6KA5, CNR2, SLC11A1, MUC4, ANKRD26P1, UGT2B15, HTN3, SZT2, RBM28, CASP10, BP-21201H5.1, TCF23, LRTOMT, TPM3P9, GAPT, ITK, LINC00680, AP002962.1, UGT1A1, ABHD12B, CCDC144BP
